Organism: Gallus gallus
Source: Gene Ontology annotations
Aspect: biological process
Evidence codes: IEA electronic annotation

Genes annotated directly (3):
- A0A8V0ZEX7: involved in, IEA
- NEUROD1 (neuronal differentiation 1): involved in, IEA
- ARX (aristaless related homeobox): involved in, IEA

Further genes annotated to more specific terms (11):
A0A8V0XXN4 A0A8V0YYW8 BMP4 BMP5 BMP6 CDH2 CDK6 DLL1 MNX1 PAX6 RFX6

GO term: enteroendocrine cell differentiation
The process in which a relatively unspecialized cell acquires specialized structural and/or functional features of an enteroendocrine cell. Enteroendocrine cells are hormonally active epithelial cells in the gut that constitute the diffuse neuroendocrine system.
Identifier: GO:0035883
Parent terms: is a epithelial cell differentiation
Child terms with annotated genes: type B pancreatic cell differentiation (11); pancreatic A cell differentiation (4); pancreatic epsilon cell differentiation (1); intestinal type G enteroendocrine cell differentiation (1); intestinal type I enteroendocrine cell differentiation (1); intestinal type L enteroendocrine cell differentiation (1); intestinal type N enteroendocrine cell differentiation (1); intestinal type D enteroendocrine cell differentiation (2)
